Organism: Drosophila melanogaster
Source: FlyBase gene groups

Cysteine-type deneddylases (CYS-DNED) (1):
Den1

Cysteine-type deubiquitinases (CYS-DUB) (36):
- puf (puffyeye)
- Uch-L5R (Uch-L5-related)
- Vtld (Viral tegument-like deubiquitinase)
- Usp1 (Ubiquitin specific protease 1)
- CYLD (Cylindromatosis)
- Uch-L5 (Ubiquitin carboxy-terminal hydrolase L5)
- faf (fat facets)
- CG7332 (uncharacterized protein)
- CG42529 (uncharacterized protein)
- Josd (Josephin domain containing)
- CG7222 (uncharacterized protein)
- Usp5 (Ubiquitin specific protease 5)
- Usp7 (Ubiquitin-specific protease 7)
- Usp20-33 (Ubiquitin specific protease 20/33)
- CG12231 (uncharacterized protein)
- Yod1 (Yod1 deubiquitinase)
- Usp47 (Ubiquitin specific protease 47)
- Duba (Deubiquitinating enzyme A)
- caly (calypso)
- Usp2 (Ubiquitin specific protease 2)
- Usp15-31 (Ubiquitin specific protease 15/31)
- Usp32 (Ubiquitin specific protease 32)
- trbd (trabid)
- CG7857 (uncharacterized protein)
- Usp16-45 (Ubiquitin specific protease 16/45)
- Usp10 (Ubiquitin specific protease 10)
- Usp8 (Ubiquitin specific protease 8)
- not (non-stop)
- Usp30 (Ubiquitin specific protease 30)
- DUBAI (Deubiquitinating apoptotic inhibitor)
- scny (scrawny)
- CG4968 (uncharacterized protein)
- Usp12-46 (Ubiquitin-specific protease 12/46)
- CG14142 (uncharacterized protein)
- Usp14 (Ubiquitin specific protease 14)
- Uch (Ubiquitin carboxy-terminal hydrolase)

Desumoylases (DSUM) (4):
velo, Ulp1, CG32110, pira

Atg8 proteases (ATG8P) (2):
- Atg4b (Autophagy-related 4b)
- Atg4a (Autophagy-related 4a)

Deufmylases (DUFM) (2):
Ufsp2, Ufsp1

Gene group: Ubiquitin-like protein cysteine proteases (CULP)
Identifier: FBgg0001409
Parent terms: subgroup of Cysteine peptidases (CPEPT)
Child terms with annotated genes: Cysteine-type deneddylases (CYS-DNED) (1); Cysteine-type deubiquitinases (CYS-DUB) (36); Desumoylases (DSUM) (4); Atg8 proteases (ATG8P) (2); Deufmylases (DUFM) (2)
